Set: pulmonary embolism
Species: Homo sapiens
Database: Harmonizome dataset DISEASES Text-mining Gene-Disease Association Evidence Scores
Description: An artery disease characterized by a blockage of the main artery of the lung or one of its branches by a substance that has travelled from elsewhere in the body, e.g. a blood clot. (Human Disease Ontology, DOID_9477)
Set type: disease
Association: gene-disease associations from automated text-mining of biomedical literature
Measurement: association by text-mining

Genes (157):
PLAT, F5, SERPINC1, F2, F3, PROS1, PLG, TNNI3, TNNT2, F10, NALF2, F8, MTHFR, ALB, PF4, FABP3, PPARGC1B, VKORC1, TBX1, ERF, SERPINE1, F7, SERPINF2, CRP, TAF1,
WASH7P, WASHC1, WASH6P, NPPB, SERPINA5, SELP, SZRD1, APOH, TXNL4B, CYP4F2, THBD, PPBP, CAPZA3, CYP2C9, SERPIND1, MB, NONO, ITGA2B, GDF15, PDZK1IP1, NDUFB1, VWF, CDK11A, ASRGL1, F12,
DGAT2L6, BET1, TBXAS1, TFPI, CPB2, LARS1, PRRC2A, F9, PLAU, GSTZ1, PER1, IGLV2-14, ACE, BRI3, IFNL2, PGRMC1, COX5A, SNF8, NPPA, GNB1, SLC22A6, ADGRE5, RAET1E, OR10T2, IARS1,
SMUG1, WIPF2, ESR1, MPIG6B, UBN1, CINP, PPIC, THEM5, FDPS, FBL, DCLRE1C, IL31RA, ELP2, RGS7, CYS1, PF4V1, MAEA, INTS11, FBLL1, KLK3, GP6, AAAS, MGP, CLEC3B, OLFML3,
EVL, IL31, P2RY12, F13A1, PLOD1, GOT2, CYP4V2, MMP9, WAC, TLE5, NDUFS4, SELE, NPR1, GUCY2C, CCL2, DCT, GOT1, C11orf40, CTNS, HSPG2, OR10R2, LARGE2, ANO7L1, SEMA6A, GET4,
EDN1, MPO, ZNF135, ITGAD, APOLD1, OR10K1, USO1, PDE9A, ATAD3C, XCL1, CDAN1, CALU, ARR3, FAM131C, STK10, CTPS1, ANKRD1, TTK, CHST3, PPT1, TTR, GAS6, PEX14, HRAS, CILK1,
CBLIF, IGLV9-49, EGFR, PIGA, HP, MMP2, HADHB
